Organism: Xenopus tropicalis
Source: Alliance of Genome Resources disease annotations
Evidence codes: IEA electronic annotation

Associated genes (1):
- arsk (arylsulfatase family member K): implicated via orthology, IEA based on ARSK (Hsa), Arsk (Mmu)

Disease: mucopolysaccharidosis X
A mucopolysaccharidos characterized by childhood-onset disorder associated with disproportionate short-trunk short stature and skeletal, cardiac, and ophthalmologic abnormalities that has material basis in homozygous or compound heterozygous mutation in the ARSK gene, which encodes arylsulfatase K, on chromosome 5q15.
Identifier: DOID:0061128
Synonyms: ARSK deficiency; ARSK-RELATED CONDITION; arylsulfatase K deficiency; MPS10; MSP type X; mucopolysaccharidosis due to ARSK deficiency
Parent terms: is a mucopolysaccharidosis
